negative regulation of RNA-dependent RNA polymerase activity (GO:1900260)
Mus musculus, miEAA, GO Annotations indirect mature

microRNAs (1):
mmu-miR-425-5p
